cation transport (GO:0006812)
Danio rerio, FishEnrichr library GO Biological Process 2018

Set type: genes annotated to a Gene Ontology biological process

Genes (30):
nnr, p2rx8, rhag, panx1b, aqp1a, slc38a5b, panx1a, p2rx2, p2rx4a, p2rx3b, p2rx4b, slc38a5a, slc38a3a, slc6a9, p2rx7, p2rx3a, panx2, slc6a15, panx3, rhcgl1, p2rx1, slc12a2, rhcgb, p2rx5, si:dkey-162b23,
nherf1a, cln3, slc6a17, rhbg, slc38a3b
